PSEN1
Homo sapiens, Harmonizome dataset Pathway Commons Protein-Protein Interactions

presenilin 1. Alzheimer's disease (AD) patients with an inherited form of the disease carry mutations in the presenilin proteins (PSEN1; PSEN2) or in the amyloid precursor protein (APP). These disease-linked mutations result in increased production of the longer form of amyloid-beta (main component of amyloid deposits found in AD brains). Presenilins are postulated to regulate APP processing through their effects on gamma-secretase, an enzyme that cleaves APP. Also, it is thought that the presenilins are involved in the cleavage of the Notch receptor, such that they either directly regulate gamma-secretase activity or themselves are protease enzymes. Several alternatively spliced transcript variants encoding different isoforms have been identified for this gene, the full-length nature of only some have been determined. [provided by RefSeq, Aug 2008] (NCBI Entrez Gene Database, 5663)

Link: http://www.ncbi.nlm.nih.gov/gene/5663
Set type: interacting protein
Association: protein-protein associations from low-throughput or high-throughput protein-protein interaction data
Measurement: association by data aggregation

Genes (806):
ERGIC1, KIF1A, RAB3GAP1, PLEC, PRKCD, ATP6V1E1, SYNE2, EXOC7, PTK2, ZFPL1, UMPS, RPS6KA1, CENPV, AP2B1, SNF8, GOSR2, SCYL1, LRP2, TRRAP, SFT2D2, HIP1, BCL2L1, PTPN1, HSPA1B, SCFD1,
RABL2A, AGK, ANXA3, ETS2, ERBIN, HGS, GOLIM4, SGK3, PPP1CB, BLOC1S6, WASF2, DIAPH1, PDS5B, RAB5C, VRK1, CDC42BPB, RABEP1, GNA11, ZNF274, PPP2CA, GPRC5A, STEAP3, CSNK1D, NDUFA9, RAB5B,
SMAD2, RAPGEF4, RPS6KA5, XPO7, ABR, IRAK2, CAB39, ATP6V1C1, CDIPT, AHNAK, CDC5L, GNAQ, LAMP1, ARAF, LAMP2, SH3GLB1, RHOT2, CTNND2, DYNC1I2, ARHGEF1, CHD3, RAP2B, SYK, MAPK1, RAN,
MAD2L1, EFHD1, TSC1, COPB2, NUDC, BCCIP, TRAPPC3, VPS4A, GDI1, PLEKHA5, USH1C, VAMP8, ERBB4, CHP1, SMAD4, HTRA2, SEL1L, PHB2, SNX7, VPS29, SNX14, UBQLN1, JUP, OSBPL8, YIF1A,
CHMP6, FLNA, STARD7, YKT6, RSU1, ACSF2, PMF1, TCF7L2, STK39, CCDC50, HIP1R, PKN2, RIN1, GRB2, GOLPH3L, SNX4, TAP2, STXBP2, ARHGAP18, SH3BP1, IQGAP1, WASHC2A, CHMP1A, RAB43, EIF2D,
DSG2, STX17, IRF9, EXOC2, HLA-B, SPECC1L, PRKACA, TBC1D15, MCM2, CLSTN1, CFL1, PLEKHA2, SCAMP2, VAV2, ABI1, ASPSCR1, STAT6, ERBB3, STAT1, TMED10, ARL1, SORT1, DAG1, TM9SF1, TJP2,
COPZ1, RAB20, ACTN1, CACYBP, DNM1L, ARAP3, VPS33B, USE1, TRAF6, DYNC1LI2, LRP10, SNTB2, PLEKHA7, AP1G1, SCAMP1, PTPN9, STAG1, CKAP5, HCFC1, NAGLU, SFT2D3, CLPB, SNAP23, CD44, KLC2,
TFRC, RNF32, FLNB, RAB1B, EIF2B5, RAB18, ATP6V0D1, EPS8L2, FLOT1, VPS33A, RRAS2, CTNNB1, LRP1B, PICK1, ELMO3, CPNE3, STAT5B, EPS8, CLN5, AP3D1, CDH3, SCAMP4, ARHGAP8, SCARB2, COG5,
RAD23A, FIG4, RASL11A, DNER, PPT1, MAP2K4, CTNND1, SNAP29, GNAI1, USP8, SEC23A, RABL6, GOSR1, CALR, AP3S1, ERN1, EXOC8, MAPK3, EPHB2, ARHGEF2, ILK, EXOC5, APOE, VPS26A, FGFR3,
DUSP3, RINT1, FGF13, CLCN7, HLA-C, TJP1, RMDN3, CYP2C18, TBC1D1, GBF1, EIF2B3, CPNE1, UHRF1, BLOC1S1, VASP, FBXW7, KLC1, PIK3R4, RHOG, VTI1A, SNX15, PHLDA3, TRPC6, TBC1D17, RACK1,
WDFY1, RAB23, CYP2C8, RAB1A, MYO6, ARL15, KIF11, LIN7C, PSMB1, KIF2A, STAMBPL1, FNBP1L, CDK1, SEC31A, ATP6V1G1, ENSA, CTNNA1, EXPH5, ANXA9, RAP1A, PHB1, ARL2, RAB11A, ANXA7, OXCT1,
MOSPD2, RHOA, RAB8A, MAPK8IP3, TTI1, PPP1R7, TAGLN2, GAPDH, CASP6, GOLGA7, ELK1, ARF6, UCHL3, SLC30A9, VTA1, NSMCE3, ATP6V1B2, APP, GDI2, TUBA1B, GAPVD1, TAOK1, REPS1, ARL6IP1, RMND1,
TXLNG, LGR5, EHD4, PIK3R1, BLOC1S4, STX3, FLII, MTOR, ASAH1, PSMA5, CADPS2, OSBP, EPB41L5, PDZD8, EIF2B1, MAPK14, RAB7A, HMGB1, PLA2G4A, APPL2, PPP2R2A, DHX9, OSBPL3, MVB12A, HOOK1,
RPL10, CNN2, TBC1D4, TSG101, STAT5A, SEPTIN10, LRCH4, PIN1, RAB11B, CCND1, DCTN2, UNC93B1, RAB3A, STX16, ADRM1, DYNLL1, CHD4, VPS36, CHEK1, FRMPD3, SEC61B, PHLDA2, VASN, CASP1, TRAPPC5,
STX5, ARHGAP1, KCNIP3, ZWILCH, CTSA, ATP6V1D, MAPT, EIF2B2, ARL5A, ITPK1, PPP4R3A, FGD4, NEDD1, DOP1B, WASH2P, LYN, CDC23, SAR1A, TBC1D10B, USO1, WLS, COMMD3, GAA, RAB6A, TLN2,
STX18, LRP6, MARK2, KCNIP4, TTC19, EPS8L3, SCP2, MYOF, PLEKHA1, UBC, DYNC1H1, SHB, KIF4A, ANXA6, LSG1, SNX8, PLEKHG3, PKP4, BAIAP2, IPCEF1, ETFA, MAPK8, PRKAG1, GNB1, EGFR,
HAUS1, CLASP2, SNX2, EPB41L2, SNX13, NUP50, ANXA4, CASP4, TUBGCP2, TBC1D9B, ATG5, RAB35, ARHGEF26, DYNC1LI1, RAB25, PRAM1, HAX1, ANKRD11, PPM1A, BCAP31, TRPC4, GALC, PTP4A1, ARHGEF10L, NAPG,
GCDH, EXOC4, CDC42, SNX1, WASHC5, RAB5A, SNX12, PCTP, URGCP, PSENEN, NIBAN2, GOLT1B, CNPY3, HOOK2, TEC, XPOT, LAMTOR3, RB1, GNAS, WASHC4, RPS6KA4, PIK3C2B, TNK1, TDP2, STX7,
ANXA11, SPC25, KHDRBS1, SDC3, NRAS, CDC42BPG, SNX5, SCN1A, RIMS1, COPB1, BNIP1, IST1, GRTP1, MYH9, ANXA2, RANBP1, DIDO1, ATR, SNX27, STARD10, SPTBN1, STX12, ARCN1, ICAM5, RAB9A,
VAPA, TRPC5, GLYR1, COG3, STX4, APBB1, DLL1, TELO2, PRKCZ, CSNK1A1, CASK, CLTA, STAT3, GIGYF2, PITPNB, SNX3, PPP5C, AP2A2, DYNLRB1, CANX, VIPAS39, MYO7B, PPP1CA, PRAF2, SNX9,
RAB19, SMC2, KLC4, IQGAP2, SMC4, PSAP, ATP6V1H, GOLPH3, SEC61G, AP1M2, RAB17, PLIN3, TRIM24, FGD3, TXLNA, CSNK2A2, GTPBP1, NOTCH3, BCAP29, BCL2, ATG7, OSBPL11, CASP8, EXOC1, GRIPAP1,
BACE1, JAK1, RANBP17, TP53BP2, DSP, ARF1, ANKFY1, RSF1, ATP6V1C2, NECTIN1, ARF4, TRPC1, ACTN4, ARL8B, VPS35, COG4, RABAC1, ILKAP, PLXDC2, IQGAP3, DOCK6, SEPTIN14, USP9X, VPS51, TOM1,
VPS11, PRKAA1, SHD, MAP2K3, CHMP5, KANK2, YME1L1, NOTCH4, PDS5A, VPS45, SNAPIN, AP3M1, SNX17, TMED1, ERLIN1, ZW10, SEC61A1, PLS1, BAZ1A, NOTCH2, CDC37, RANGAP1, LRP3, NAPA, SEPTIN7,
SIGMAR1, PGAM5, ARFRP1, DCTN3, ITSN2, APH1A, MVP, MAPK9, DTNA, VPS25, PPP1R9B, SNPH, TRAPPC4, PLEKHH1, VPS39, STK38, PRKDC, MAPKAPK2, EIF2B4, AP3B1, RACGAP1, VPS4B, RIF1, PPP2R1B, ATG3,
ST13, VAC14, TLN1, RAB14, TAOK3, AIDA, PPM1B, DNMBP, RAB33B, RAP1GDS1, RBX1, KNTC1, SH3GL2, RHOT1, PSEN2, EPHA2, TRPC7, FERMT1, ECSIT, LRP5, DGKQ, MAP1S, TNFAIP8, STXBP3, RRAS,
PRKAR2A, GFAP, VAMP3, STX1A, RALA, GOPC, SYNJ2BP, DNM2, TGFBRAP1, SEPTIN11, GNAI3, NEU1, SELENBP1, VAMP7, RAB21, VPS18, ARAP1, LGMN, RHEB, STOML2, SCAMP3, ARL8A, DOCK1, ATP6V1A, RPS6KA3,
CISD2, ERLIN2, PLA2G4B, CPLX1, TPX2, SACM1L, VPS37B, ANXA1, IL1R1, XPO4, AP1S1, GNAI2, FBXL12, ATM, BET1, RABL3, DTNBP1, MAPRE1, EXOC6, SNX6, NF1, PCYOX1, NAAA, LRBA, BAZ1B,
KIF5B, EPB41L3, VAPB, ULK3, SWAP70, NOTCH1, SH3GLB2, RIC8A, RTN3, SEC22B, RAB3GAP2, TMED2, PDCD6IP, MAPK13, APBA1, ARHGAP35, SLC25A33, ADAM10, STARD5, SH2D3A, CDK5, MTCH1, NPR1, KIF20B, NDUFS8,
CDK4, PRDX2, OXSR1, MOB1B, DST, ERGIC3, PLEKHF2, GADD45GIP1, PLEK2, PDCD6, ACOT11, ARFGEF1, KIFC1, AP2A1, RHOF, BLOC1S2, PITPNM1, MON2, RAB10, RALB, LANCL1, BLOC1S5, CASP3, VPS52, ZWINT,
NKIRAS2, CALM1, ETV1, EHD1, CHMP1B, ATP6V0C, ACAP2, CHMP2A, GM2A, PDCD4, NOS3, RUFY1, ERGIC2, LRP4, DGKK, CDH1, LMO7, SEPTIN9, GSK3B, CLTC, ZFYVE1, EFNB2, CDK11A, STAM, DOCK3,
VPS16, RAB2A, NEK9, PTPN6, WDFY3, PITPNA, WASL, PRKAB1, NCAPG, MAP2K2, PACSIN2, CIB1, RAC1, VPS28, LEMD3, BIN1, APH1B, DOCK5, ARFGEF2, HERPUD1, SCAF11, COPE, AKT1S1, SMC1A, MAPKAPK3,
COPG1, ANAPC7, SKP1, NSF, HTT, ANXA5, NEK6, CASP7, PTK2B, SEPTIN8, TRIM28, HAUS3, ROCK1, AP2M1, OSBPL10, MAPK7, CDC42SE2, SMC3, EXOC3, ARHGAP17, SCFD2, TAP1, CUX1, LRP1, SDF4,
NCSTN, NF2, NRBP1, GBA1, RAB13, SEPTIN2
